Compound: ALLOPURINOL
Species: Homo sapiens
Database: Probes & Drugs

Targets (10):
- REP: biochemical pActivity 5.42
- BLM (BLM RecQ like helicase): biochemical pActivity 6.4
- RAB9A (RAB9A, member RAS oncogene family): biochemical pActivity 6.0
- XDH (xanthine dehydrogenase): inhibitor; biochemical pActivity 5.26; drug target
- ADRA1A (adrenoceptor alpha 1A): biochemical pActivity 5.54
- LMNA (lamin A/C): biochemical pActivity 5.2
- ADORA2A (adenosine A2a receptor): cellular pActivity 4.11
- SLC6A4 (solute carrier family 6 member 4): biochemical pActivity 5.38
- TSHR (thyroid stimulating hormone receptor): biochemical pActivity 5.3
- STXA: cellular pActivity 4.62
